ornithine metabolic process
Mus musculus, Gene Ontology annotations

The chemical reactions and pathways involving ornithine, an amino acid only rarely found in proteins, but which is important in living organisms as an intermediate in the reactions of the urea cycle and in arginine biosynthesis.

Identifier: GO:0006591
Synonyms: ornithine metabolism
Parent terms: is a non-proteinogenic amino acid metabolic process
Child terms with annotated genes: L-ornithine biosynthetic process (1); L-ornithine catabolic process (1)
Aspect: biological process
Evidence codes: IDA direct assay; ISO sequence orthology

Genes annotated directly (3):
- Azin2 (antizyme inhibitor 2): acts upstream of or within, IDA PMID:16916800
- Otc (ornithine transcarbamylase): involved in, ISO
- Slc25a2 (solute carrier family 25 (mitochondrial carrier, ornithine transporter) member 2): involved in, ISO

Further genes annotated to more specific terms (1):
- Aldh18a1 (aldehyde dehydrogenase 18 family, member A1)
